Krabbe leukodystrophy
Homo sapiens, Enrichr library Rare Diseases GeneRIF Gene Lists

Set type: genes associated with a disease
Resource: https://www.ncbi.nlm.nih.gov/gene/about-generif

Genes (18):
- AZGP1 (alpha-2-glycoprotein 1, zinc-binding)
- CCL2 (C-C motif chemokine ligand 2)
- CHIT1 (chitinase 1)
- CSF1R (colony stimulating factor 1 receptor)
- CXCL8 (C-X-C motif chemokine ligand 8)
- FA2H (fatty acid 2-hydroxylase)
- GAA (alpha glucosidase)
- GALC (galactosylceramidase)
- GBA1 (glucosylceramidase beta 1)
- GLA (galactosidase alpha)
- IDUA (alpha-L-iduronidase)
- LMNB1 (lamin B1)
- MPV17 (mitochondrial inner membrane protein MPV17)
- NES (nestin)
- PTGDS (prostaglandin D2 synthase)
- SMPD1 (sphingomyelin phosphodiesterase 1)
- SNCA (synuclein alpha)
- TNF (tumor necrosis factor)
